# SK-OV-3

Organism: Homo sapiens
Source: Harmonizome dataset Klijn et al., Nat. Biotechnol., 2015 Cell Line Gene Expression Profiles
Set type: cell line
Association: gene-cell line associations by differential expression of gene across cell lines
Measurement: gene expression by RNA-seq

High expression (659):
LOC100506476, RESF1, PAPLN, NDUFA11, NUTF2, TLCD4, RIOX1, UBAP1, IER5L, SLC35F6, KAZN, MIEN1, ARMH4, MFAP3L, PNMA1, CPSF4L, SC5D, CDC25B, SRP14, ADH5, AMFR, ASRGL1, CENPB, PRR5L, BORCS8,
ACTRT3, PTPRB, CD81, PALM, FTH1, PDXK, S100A5, AIG1, NAA35, ANXA4, SPIN1, TLCD4-RWDD3, LCMT2, AP3S1, PELI3, IMPA2, CBY1, THAP11, BHLHE40, COPS4, CBR1, NUMB, FLYWCH2, CRIP2, AMN1,
MECOM, EBF4, NPTXR, DNM1L, CDC42BPB, BSG, AGPS, TSPAN1, EGR1, TMEM179B, TBCK, S100A4, YARS2, LDHA, LOC100133286, STX5, DPYD, NQO2, IFT52, RBBP8, HEATR4, IER2, HCFC1R1, MYO18A, HIF1A-AS2,
LOC100129781, ECI1, CES2, TWSG1, ZSCAN31, ACTR1B, ITM2B, PFDN1, MTFMT, NOSIP, UBE2R2, RANBP3, HM13, UBXN6, HOXB7, SYT15, KCTD1, RAP1GDS1, DNAJB13, ISCA1, PKNOX1, NGEF, BICD1, ZNF358, HEXIM1,
CP, SZRD1, IFITM3, ID1, EPB41L2, CAPS, RIPK2, ERBB2, AK8, SKP1P2, STX18, ZBTB22, GRN, C1QL1, PINK1, VPS26A, SMARCE1, WDR54, TPD52L1, HIF1A, CPNE2, TMEM8B, DNAJC15, HDAC11, NPRL3,
GNB5, EIF4E2, NICOL1, PKD2, SNTA1, FANK1, LAPTM4B, SPIRE1, ARL4D, PNP, ZNF615, APOL2, ARL2BP, ALDH7A1, SNX17, COL18A1, KNDC1, SEPTIN2, FZD2, TMEM223, GNE, TMOD1, CELSR2, HERC5, M1AP,
TLE1, PCDHB13, RFXANK, NUDT9, MPG, FKBP8, SERPINB6, ZIC2, MIR4728, MYL6, BRD3OS, PSMB1, LHPP, JUNB, ACTG1, RWDD3, S100A13, PGRMC2, ZSCAN26, TRAPPC10, DNAAF19, AMIGO2, RNASET2, CFAP96, PPP2R1A,
PANK2, PEX2, AKAP19, MACO1, SNAPC1, PPP2CB, CHCHD5, DNM2, TSNAXIP1, COA3, HGSNAT, ZNF410, GINM1, MFF, QPRT, NSMCE1, GTF2H5, ARSA, BBS1, ANAPC11, KANK2, PEX11G, INSRR, TTC12, ZNF578,
DHRS2, KCTD17, JMY, CIAO2B, PGAP3, NID2, RGS3, PSMD3, QKI, CLTA, GALNS, SNAPIN, HLA-F, SLC29A3, STARD3, FAM89B, ZNF32, POLR2L, CAPNS1, MEX3D, PSEN1, S100A6, IPO8, ALDOA, IVNS1ABP,
NLRX1, FLOT2, CGNL1, ARL6IP4, CDC42, SLC66A2, ATG12, GARNL3, SKP1, PURA, SLC60A2, CD302, USP25, HLA-J, TMSB10, APOL1, PGM1, POLR2G, NMT1, MAP3K6, PLCD3, PORCN, SLC48A1, TCEA2, PRKRA,
MCRIP1, CERS5, LSM10, HLA-A, DGCR6L, HCN2, DYNLL1, ABTB1, TEF, GPX4, KRT10-AS1, BAG5, HPS3, IGFBP7, GNAI3, MATK, B3GLCT, AHNAK2, IFITM2, CEBPD, MARCHF8, AKR1C3, SLC30A1, NAP1L4, AHCYL1,
CASP7, CTNNA1, CDK19, STK32C, SESTD1, RIPK1, PTRHD1, CCDC30, IRF2BPL, CSPG5, AGPAT3, NR2C2AP, TCF25, TSPAN4, CHMP5, FAM151B, ATG9A, HGD, FGF18, RRAS2, PTTG1IP, RETREG2, YPEL5, FAM234A, SEMA4B,
PPM1B, CYB5R3, IFT70A, ASPHD2, DRC10, GALT, ST6GALNAC6, TCN2, FAM20A, B9D2, HLA-H, CFD, MRPS6, S100A16, ZNF268, ATP8B3, PKM, ZNF177, RBAKDN, TCAP, MGST3, ZNF559-ZNF177, CCDC92, COX7A1, LOC644762,
TRNAU1AP, IFT38, FLJ32255, SRGAP1, CEP78, CSTPP1, RFX2, OST4, ARRDC3, COL12A1, GNG12, PEF1, VAMP3, VCAN, CRYZL1, TMEM161A, PITPNM1, MCU, BAIAP3, MAPK3, ZFP90, NPHP1, TNFSF9, DBP, AGTRAP,
LEPR, CREB3, PLEKHA7, RTN4R, CAGE1, SUMO3, ANXA2R, TUBA1C, LIMS1, VCP, SNX3, KIAA2013, SEC14L2, DYNLT1, ZNF395, DENND5B, CTSD, ZFYVE9, SH3GLB2, PSMD6, TAF7, RHBDL3, SH3GL1, SERPINB9, GLIPR2,
EIF2AK4, PDGFC, PAX8, MAP3K2, GKAP1, ZNF880, UBE2D2, GLB1L, DNAL1, PFN2, VPS25, ARHGEF12, MYL12A, SMPD2, XXYLT1, SLC39A8, MRPL54, SPACA9, SNX9, OSBPL11, ANKRD10, RBM7, ATP9B, SUMO1, ECHDC1,
ANAPC16, MANEA, TSPAN14, ESPN, EPHX1, DTNB, B3GNT4, SEPTIN8, ZDHHC2, CDC42EP4, CTSF, GRAMD2B, UXS1, CUEDC2, ORC4, C19orf53, SLC25A30, GNG10, FBXL5, RNF215, CRYL1, NT5DC1, LRRC17, DYNLT2B, PIGY,
DYNC1I2, FBXO3, TAF10, UQCRQ, PCYOX1, ZNF350, SPEF1, THOC6, OSCP1, HOMER2, RNF130, MAP6D1, A4GALT, MRFAP1, CYB561D2, CFDP1, ADCY6, BEND7, MICOS13, RAPGEF3, FSTL3, TRAPPC5, ICA1L, REEP1, NSMCE3,
TICAM2, BLOC1S4, BTBD10, MRPS15, CD151, MELK, BORCS8-MEF2B, ARL16, TSKU, MGLL, HDDC2, BABAM2, NENF, TSTD2, TERF1, KBTBD4, EXD2, IGFBP6, CIBAR1, POLDIP3, HEBP2, HNRNPUL2, TMEM151A, NDUFA3, RABAC1,
TNFRSF1A, FZD1, COQ5, TP53BP1, STAC2, POLR2E, SERGEF, TMEM9, MACROD2, ECHDC2, BBS12, ERAL1, STOX1, SGCB, MSX1, PLAAT4, AGFG1, NAB1, CIB1, SULT1A3, PARD6G, MCTP1, KLHL22, ETFBKMT, NRBP1,
ADPRS, NPR1, PRMT2, MVB12A, ALKBH7, NONO, ALCAM, RARS2, FEZ2, SEC62, ATMIN, DTD1, WNT2B, CHMP3, IER3, RHOC, FARP1, UBL5, ZNF160, IFT43, PTK7, CA12, FGF2, ARMC7, GCNT1,
STK11, S100A3, BMERB1, SVBP, FNDC5, ZNF610, BMPR1A, FKBP2, PLOD1, RNF103-CHMP3, SMAD7, AGPAT4, SNED1, LOC730257, MBTPS1, WTIP, RYK, NUDT6, PFKP, ATRAID, ELFN2, FHL1, FBXO11, SGCE, PSKH1,
ADAP2, PLPP3, CSTF3, PAQR5, KLHDC9, FTSJ1, GDF1, TCP10L, LAMC1, TUBA1A, THRA, DNAJC25-GNG10, SCN1B, CHST14, WNT9A, POGLUT2, NR1D1, CPQ, NCOA4, COPRS, MVP, TMEM74B, CARD10, STX10, UBC,
PPP1CB, UBE2E3, NUDT14, TCEAL4, LRPAP1, TCTN1, CAPZB, CYSTM1, GADD45B, KLHL13, ARHGEF10, MIR1282, DYNC2H1, LRRC73, MAF1, STAT3, THBS4, CAPG, HDGFL3, CST3, UBTF, CSTB, DCTN2, RWDD2A, CISH,
USP2, RNPEPL1, SLC25A1, RALB, SOD1, AP2A2, ZNF83, ASB13, VPS18, TLN1, LTA4H, CAMTA1, TMEM219, TPGS2, MRPS27, OCEL1, ANPEP, RALBP1, GLIS2, ERICH6, RAB36, ROPN1L, HMGCL, SPDL1, NDRG3,
NPAS1, XYLT2, CCDC167, KAT5, ATP5PF, GNAZ, FN3K, KIAA0930, NEDD8, ZCWPW2, UBE2Z, GDPD5, FPGS, TBX1, ENKD1, UBE2D1, APLP2, FMNL2, MGAT3, CHMP6, BEST1, ERAP2, PIK3R1, NUDT2, ALDH18A1,
METRNL, SCOC, SERF2, TEX19, FCHO2, ARHGAP1, PARVA, SPSB1, RNFT1

Low expression (904):
CHUK, UBE2G1, PMS2, SNORD77, ATF7IP, STAG3L2, SNORA65, SERPINF1, ZNF789, MIR1248, MIR4657, SNORA61, SNORD62B, MGC16142, VKORC1L1, NFKBID, LRRFIP2, ANKFY1, PVRIG, GFM1, DDX56, SNORD56, SEPTIN7P2, APTR, SMARCC1,
CYCS, MIR4658, AVL9, TRPV1, SNORD44, SNORD38A, SNORD24, CRCP, UQCRH, SNORD76, SNORA63, DHX33, PPRC1, SNHG12, RABGGTB, SNORD2, SCARNA12, NECAP1, SNORA81, EAF1, SNORA62, SNORA9, SNORD74, POM121C, ZC3H8,
SNORD79, FAM186B, MGC27345, CCT6A2P, PLAGL2, LRCH4, RSBN1L, SNORD78, ERC1, RINT1, NOXRED1, GTPBP10, SNORD35B, PDCD11, LOC100505951, AEN, MRPS25, MIR3916, NOP2, BRAF, NCBP3, SAP25, TRAPPC14, LRRC41, LOC284837,
MTND2P28, SLC12A9, SBDSP1, SMG7-AS1, GARS1, APTX, EBP, LOC642846, ZSCAN25, SNORD47, MYBBP1A, ZNF644, GOT1, CABLES2, GRIN2C, ZNF92, RRP12, WASH2P, COX19, CMAS, SNORD80, KRIT1, CPSF4, STRA13, METTL16,
SNORD18C, MIR4517, SMIM5, SNORA5C, SNORA67, SNHG20, ZNF621, N4BP2L2-IT2, LINC00265, RBM28, NOLC1, SNORD34, FIGNL1, AKAP9, FASTKD3, MIOS, TREX2, HNRNPU, SNORD49A, LOC100131347, BTAF1, HYCC2, ZFYVE27, SMG7, TECPR1,
COA1, SNORD21, SLFNL1, SPNS2, SNORD94, FAM86HP, LOC441242, USP42, SNORD45C, NR2C2, PMS2P3, TMED5, NUP205, EIF3B, KLRA1P, CHD1L, RPL12, LOC171391, PMS2P1, XRCC2, LOC401320, OXNAD1, CCT6A, KLHL18, PRPF39,
FBXL19-AS1, PSPH, R3HCC1L, SNORA64, LOC100128653, NSUN5P1, BDP1, BAZ1B, B4GALT3, LOC644794, TAF5, SNORD35A, MGC15705, EXOSC1, NPC1L1, PSMG3, POLR1F, MLANA, AIRIM, PMS2CL, LINC01089, RBM48, ZNF786, ZNF674, POM121,
GRPEL2, ING3, NOM1, SNORD36B, DPY19L1P1, SNORD104, SNORD52, SS18L2, DUS4L, DBF4, LTB4R, MIR4258, PILRB, NEURL4, ASH1L-AS1, LOC100129148, LOC100630923, PPIA, CKMT2, ZNF3, SCART1, COX20, LINC00926, SNORA3B, SNX13,
POP7, DNAJC2, UBN2, RASA4, NPIPB5, PTCD1, VPS50, LUC7L2, PHF14, FASTKD4, MIR4292, SNORD14E, GGCT, CBLL1, SNORA44, ZNF800, POLR3A, UPB1, NRIP2, RRM2, GAS5, ZNF394, SNORA17A, MRM2, NOC3L,
ZNF107, RASA4B, NUP42, SPDYE1, SFXN2, PRKRIP1, TCERG1, SAPCD1, HEATR1, GAPDHS, SLC25A28, NSUN5P2, SNORD42A, BCO2, EFCAB10, SNORD81, TMEM101, NDUFB8, MDM4, RYR3, ZNF384, LCOR, LOC100130357, CCDC78, SHBG,
TMED4, PROCA1, SNORA69, ITFG2, CARNS1, SNORD12B, SNORD73A, SRR, TCAIM, FIS1, ACAA2, CYP1A1, WDR6, KDM6B, NAT9, DLD, LOC155060, SNORD28, MIR4461, SNORA32, SCARNA27, IQCC, DLEC1, LOC100289561, SNORD14C,
PPP1R12B, NNAT, YKT6, WDR75, LOC100129216, RPAIN, COX15, PIN4P1, ADGRG4, RSKR, SENP2, RBM33, HEATR5B, PHF20L1, EXOG, SNORD63, EPB41, WSB1, CCDC51, SDHAP2, LINC01126, ANAPC1, MIR1254-1, SNORD50A, PHC1,
ZNF252P-AS1, LTN1, LOC441124, TMEM200B, USP35, DCAF13P3, TOMM40L, MIR4793, GNL3L, EP400P1, JRK, RAD51AP1, SNORA72, ZKSCAN1, ENTPD7, SNORD19B, SND1, LINC01004, PUM3, CHCHD2, TRAF1, SNORD110, NT5DC2, RGMB-AS1, TSR1,
KCNIP2-AS1, ZNF526, CLK1, LINC01000, MROH6, GCC1, PHLDB3, TEKT4P2, SNORD14B, LOC100287497, SCO1, CACNB2, MXD1, FANCM, ZNF518A, SNORA26, MSH5-SAPCD1, MIR3176, SNHG21, MCM7, CDC7, SRPK3, BZW2, MAGOHB, LETMD1,
SNORA10, BUD23, SMYD4, IFRD1, MLH1, TWNK, SNORD32A, SNORD75, DNTTIP2, DMTF1, ARHGAP19, TUT1, POLR2J4, MTG2, SNORA25, RPA3, MIR590, RELL2, SNORA51, METTL17, UTP25, LCK, DDX12P, GNRH1, RPSA,
TOP3A, KMT2E, UFSP1, GTF2B, TMC2, SNORD51, ZNF212, RAPSN, POT1, URB2, C1orf52, NKTR, GIGYF1, LINC01816, NBEAL2, CREBZF, GFI1, IZUMO4, ZNF587B, SNHG15, LGALS4, PABIR3, PDCL3P4, ZNF767P, INPP5K,
CELF3, ELMOD3, NSUN2, NAA25, AMIGO3, TOP1P1, MIR1304, PYROXD1, TP53, SNHG4, SNORA71B, MSH5, INO80D, MAPK12, IMPDH2, GLMN, TMEM182, DROSHA, ZNF692, MFAP4, SNHG17, CFL1P1, TMEM87B, TIGAR, MIR3934,
RPS10P7, CNTRL, BLOC1S2, APAF1, ZNF783, LIMD1-AS1, LOC652276, LOC100134822, SNORD36A, TYW1B, MYSM1, RPL19P12, PALB2, KAZALD1, SNORA48, DNASE1, LOC400590, AP5Z1, GNRHR, SLC2A11, ELAC2, PPP1R35, SNORA73A, RBM5-AS1, FGD5-AS1,
C20orf204, USP6, PIGL, MIR25, PDP2, RPUSD4, KDM5A, MT-TL2, PRO0611, HUS1, LTO1, HSP90AB2P, CHEK2, LMTK2, OTUD6B, SNORD101, ORC5, ZNF138, ARIH2, CCDC17, HASPIN, SNORA21, SMC5-DT, RNF123, HSPA12B,
CDCP2, TMEM209, PAXBP1, GBF1, TRA2A, LOC391322, TMEM79, ARMH1, ADAM1A, ZNF707, LIMD1, CRYGS, URB1, AHSA2P, MIAT, BCL7B, UCN, IFT27, UMAD1, LOC644656, C5orf34, TMEM240, LOC100507424, SP4, ZNHIT6,
CELSR3, CYP2D6, CNST, LYRM7, DANCR, COX10, C2CD5, HDAC10, IFFO1, GGA3, POLR2J, PHTF2, RAD51-AS1, BPNT1, PRPF8, CASP2, PIGA, PVT1, TPCN2, AGO2, SLC43A2, SLC7A6, LOC100652925, SHPK, KIF20B,
LOC344967, SNORD5, LTK, WFIKKN1, BRAT1, STX16-NPEPL1, NKPD1, SNORA23, ZNF507, HAGHL, GON4L, MTERF1, INCA1, LRRC40, IL12RB2, C1GALT1, PABPC1L, SLC25A44, NR1I3, SLC6A6, CCDC15, LHX4-AS1, CLDN15, LARP4, LINC01347,
MKLN1, KBTBD2, OXSM, ZNF121, NFYC-AS1, SDHAP1, SNORD99, EIF2AK1, FOXK1, CDK13, POLQ, TYW1, NAALAD2, BUB1, CLPB, NEMP1, ZGRF1, LINC01311, PPIF, SNORA70, METTL2B, PNPT1, CUL1, SNORD87, ZKSCAN5,
SMCR8, APOLD1, HILPDA, GUSBP11, GOLT1B, WDCP, NOP16, TRAIP, SOX15, RPRD1B, RBAK, CHRNB2, LOC100133091, CBX3, OGDH, MEPCE, OGA, ZBTB39, CNOT4, SNORA50C, EIPR1, PIF1, HELLS, SSPOP, ZNF12,
THOC1, CRACR2B, WRAP53, SNORD60, CGAS, AP1S1, GRIP2, ZNF276, ACTR3B, ANKRD36B, TMCO6, PHKG1, ARHGAP19-SLIT1, BCS1L, FAM133B, CDIN1, ZNF646, LOC100132287, SAXO6, HIF1AN, NME9, AGER, FNBP4, STMP1, STAB1,
PMPCB, SLF2, NCAPD2, DDX55, CCNL1, RBM12B-AS1, TSPYL2, TARS2, NDUFA5, MT-TS2, ZNF500, FAM86FP, PAXIP1-AS2, ARID4A, SLC25A40, M6PR, SMPD3, FLJ37201, NOTCH4, AGK, GCNA, STX16, ATG4A, SNORD100, LYPLAL1,
PFKM, UTP14A, MRPL32, CLK4, DPH3, ZSWIM1, SNORD12, GTPBP3, TTF2, CCDC77, SYNJ1, LTB4R2, MIR3153, USP49, MAMDC4, SNORA29, MST1, AFG3L1P, CYP27B1, QTRT2, GOLGA6L5P, PODNL1, PLEKHM1P1, LOC100129484, ZNF81,
ANKRD36C, ATRIP, NOD1, MED9, SNORA1, RECQL, PCBD2, GATAD1, LINC00174, DARS2, MCCC1, SGO1, C1orf74, CAPN11, AMY2B, ETNK1, DDX27, C1QTNF12, EDEM3, ADGRF3, FBXO41, FREY1, NCAPG2, SNORD57, CENPE,
MARS1, MIR17HG, SNHG7, SLC68A1, C3orf62, MAFK, SNORD10, ZNF7, RUSC1, FOXM1, FLAD1, MIR5047, PLXDC1, TRIM41, PHB2, VPS13A-AS1, MRPS17, DCAF4L1, BUD31, KHDC4, RHBDL1, RAPGEF6, PPM1M, SNHG16, IL16,
GP1BA, CDC25A, CEP350, NVL, TOPBP1, SF1, ABCB8, FANCB, METTL8, VARS2, ATAD3B, TSSK4, ABCF2, PRR7-AS1, TTLL13, KLHDC10, LY6G5B, MCEE, GCNT7, SNHG29, TNFSF13, HSPB6, SLC27A3, ABCB9, CLDN12,
ZNF286A, DRC2, TTI1, BMS1P4, CCNJ, SNORD14A, MIR93, ACTL10, ZNF26, RNF167, SNRPA1, TRPM7, LY6K, EGFL8, MTRNR2L1, GPR19, GREP1, ECE2, GET4, NUDT19, SCAND2P, STRIP2, ATXN7L1, FAM217B, CLUH,
MED26, SNORD14D, FJX1, SENP3-EIF4A1, SNORD45A, PDXDC2P, MT-CO1, H3C4, ACP4, NMB, PAXIP1, RP9, GPATCH2L, LINC00630, SNORD29, MRM3, SENP3, KMT2B, DND1, MTHFD2, ATAD5, RBSN, SELENOF, NME6, CEP164,
RNF224, MINK1, SNORD84, PRSS53, ADIPOR2, THAP5, SNORD49B, TMEM161B, ZNF267, CCDC28B, SYCE1L, SNORA4, SNORD48, NUDCD3, LOC645513, PCOLCE-AS1, RNASEH1, RPL14, PKLR, SNORD36C, ZBTB11, LOC100506472, LINC-PINT, ETV3, TFB2M,
DDX21, KIF4B, LSM8, OXSR1, GK, GTF2A1, C1QBP, ARHGAP27P1, MRAP, VILL, CCDC150, TRIM56, VPS53, RAD1, EPN3, ZNF398, TAS2R20, KCNAB2, SPRTN, ATP5MK, LOC100132272, METTL13, CCNL2, TMEM198, ADAT2,
RPL13AP20, LNPEP, COA7, PGAM2, SRP54-AS1, RUMY4, NDUFA9, PUS3, ZDHHC16, CTC1, MUC12, SNORD22, MIR4469, SNORA68, HMGXB3, SLC16A6, LIME1, TNPO3, EIF4A1, TNRC6A, SNORA6, TNKS2, C11orf16, SH3BP1, ZNF282,
SMIM30, PABPC3, FAXDC2, TIPARP-AS1, ZNF746, DDX18, KCNJ14, USP19, C2CD3, SLC5A6, HSPBAP1, RPL23AP64, NEU3, ATP5MF-PTCD1, DPH2, NOL9, CD160, PTBP2, IQGAP3, EML2-AS1, NPM3, TRRAP, ENTR1, ATAD1, LRRC8B,
EOLA2, ARRDC3-AS1, TAS2R14, ALKBH8
